blastomycosis
Homo sapiens, Harmonizome dataset DISEASES Text-mining Gene-Disease Association Evidence Scores

A primary systemic mycosis that results_in a systemic fungal infection, has_material_basis_in Blastomyces dermatitidis, transmitted_by airborne spores and has_symptom skin lesions, has_symptom lung lesions and has_symptom pleural thickening. (Human Disease Ontology, DOID_12663)

Set type: disease
Association: gene-disease associations from automated text-mining of biomedical literature
Measurement: association by text-mining

Genes (28):
- ERC2 (ELKS/RAB6-interacting/CAST family member 2)
- SLA2 (Src like adaptor 2)
- KCNB1 (potassium voltage-gated channel subfamily B member 1)
- SEPTIN7 (septin 7)
- PKD2L1 (polycystin 2 like 1, transient receptor potential cation channel)
- DYNLRB1 (dynein light chain roadblock-type 1)
- ARF6 (ARF GTPase 6)
- FLAD1 (flavin adenine dinucleotide synthetase 1)
- KIR3DL1 (killer cell immunoglobulin like receptor, three Ig domains and long cytoplasmic tail 1)
- CD4 (CD4 molecule)
- IL1R1 (interleukin 1 receptor type 1)
- DSG1 (desmoglein 1)
- BCKDHA (branched chain keto acid dehydrogenase E1 subunit alpha)
- GLS (glutaminase)
- ALB (albumin)
- HSD11B2 (hydroxysteroid 11-beta dehydrogenase 2)
- RAG2 (recombination activating 2)
- CD52 (CD52 molecule)
- MX1 (MX dynamin like GTPase 1)
- GLS2 (glutaminase 2)
- LAP3 (leucine aminopeptidase 3)
- NELFCD (negative elongation factor complex member C/D)
- APOLD1 (apolipoprotein L domain containing 1)
- ALPG (alkaline phosphatase, germ cell)
- ALPP (alkaline phosphatase, placental)
- ALPL (alkaline phosphatase, biomineralization associated)
- ACTG1 (actin gamma 1)
- PRF1 (perforin 1)
